Gene list: signal transduction involved in cell cycle checkpoint
Species: Homo sapiens
Database: Harmonizome dataset GO Biological Process Annotations
Description: A signal transduction process that contributes to a cell cycle checkpoint. (Gene Ontology, GO_0072395)
Link: http://amigo.geneontology.org/amigo/term/GO:0072395
Set type: biological process
Association: gene-biological process associations from curated gene annotations
Measurement: association by literature curation

Genes (69):
- ATM (ATM serine/threonine kinase)
- CASP2 (caspase 2)
- CDC5L (cell division cycle 5 like)
- CDK2 (cyclin dependent kinase 2)
- CDKN1A (cyclin dependent kinase inhibitor 1A)
- CDKN1B (cyclin dependent kinase inhibitor 1B)
- CHEK2 (checkpoint kinase 2)
- COP1 (COP1 E3 ubiquitin ligase)
- CRADD (CARD and death domain containing adaptor protein)
- GML (glycosylphosphatidylinositol anchored molecule like)
- GTSE1 (G2 and S-phase expressed 1)
- MDM2 (MDM2 proto-oncogene)
- MUC1 (mucin 1, cell surface associated)
- PIDD1 (p53-induced death domain protein 1)
- PML (PML nuclear body scaffold)
- PRKDC (protein kinase, DNA-activated, catalytic subunit)
- PRPF19 (pre-mRNA processing factor 19)
- PSMA1 (proteasome 20S subunit alpha 1)
- PSMA2 (proteasome 20S subunit alpha 2)
- PSMA3 (proteasome 20S subunit alpha 3)
- PSMA4 (proteasome 20S subunit alpha 4)
- PSMA5 (proteasome 20S subunit alpha 5)
- PSMA6 (proteasome 20S subunit alpha 6)
- PSMA7 (proteasome 20S subunit alpha 7)
- PSMA8 (proteasome 20S subunit alpha 8)
- PSMB1 (proteasome 20S subunit beta 1)
- PSMB10 (proteasome 20S subunit beta 10)
- PSMB11 (proteasome subunit beta 11)
- PSMB2 (proteasome 20S subunit beta 2)
- PSMB3 (proteasome 20S subunit beta 3)
- PSMB4 (proteasome 20S subunit beta 4)
- PSMB5 (proteasome 20S subunit beta 5)
- PSMB6 (proteasome 20S subunit beta 6)
- PSMB7 (proteasome 20S subunit beta 7)
- PSMB8 (proteasome 20S subunit beta 8)
- PSMB9 (proteasome 20S subunit beta 9)
- PSMC1 (proteasome 26S subunit, ATPase 1)
- PSMC2 (proteasome 26S subunit, ATPase 2)
- PSMC3 (proteasome 26S subunit, ATPase 3)
- PSMC4 (proteasome 26S subunit, ATPase 4)
- PSMC5 (proteasome 26S subunit, ATPase 5)
- PSMC6 (proteasome 26S subunit, ATPase 6)
- PSMD1 (proteasome 26S subunit, non-ATPase 1)
- PSMD10 (proteasome 26S subunit, non-ATPase 10)
- PSMD11 (proteasome 26S subunit, non-ATPase 11)
- PSMD12 (proteasome 26S subunit, non-ATPase 12)
- PSMD13 (proteasome 26S subunit, non-ATPase 13)
- PSMD14 (proteasome 26S subunit, non-ATPase 14)
- PSMD2 (proteasome 26S subunit ubiquitin receptor, non-ATPase 2)
- PSMD3 (proteasome 26S subunit, non-ATPase 3)
- PSMD4 (proteasome 26S subunit ubiquitin receptor, non-ATPase 4)
- PSMD5 (proteasome 26S subunit, non-ATPase 5)
- PSMD6 (proteasome 26S subunit, non-ATPase 6)
- PSMD7 (proteasome 26S subunit, non-ATPase 7)
- PSMD8 (proteasome 26S subunit, non-ATPase 8)
- PSMD9 (proteasome 26S subunit, non-ATPase 9)
- PSME1 (proteasome activator subunit 1)
- PSME2 (proteasome activator subunit 2)
- PSME3 (proteasome activator subunit 3)
- PSME4 (proteasome activator subunit 4)
- PSMF1 (proteasome inhibitor subunit 1)
- RPS27A (ribosomal protein S27a)
- SOX11 (SRY-box transcription factor 11)
- SOX4 (SRY-box transcription factor 4)
- TP53 (tumor protein p53)
- TRIAP1 (TP53 regulated inhibitor of apoptosis 1)
- UBA52 (ubiquitin A-52 residue ribosomal protein fusion product 1)
- UBB (ubiquitin B)
- UBC (ubiquitin C)
